HDX (highly divergent homeobox)
Homo sapiens, ChEA3 tissue library, fibroblast

Content: genes co-expressed with the factor in samples of this tissue

Co-expressed genes (300):
NDUFA5P6, MRPS18C, ZNF619P1, GSTA4, RP11-219G17.6, MCOLN2, AADACL4, CTC-224D3.1, PWP1, RIN2, CNOT6LP1, RP11-846F4.11, SPAG17, PRXL2A, RP11-510I6.3, TIPIN, RIBC1, RP11-129B9.1, TP53TG3, RP5-1063M23.3, TSEN2P1, FAM209A, DCUN1D1, RP4-657E11.10, PHF11,
STRADA, SLC25A15, ARSK, EAF1, ELAC1, AC006994.1, HSPE1-MOB4, CYP4F62P, THYN1, RFTN2, SLC2A11, ZNF292, RPL7P8, DPH6, ST7L, SEC22B, RP4-604A21.1, ZNF839, RPL26L1, ERVFRD-1, MTND3P25, AC098614.1, APLF, FAM9B, GPR26,
FAUP2, RP11-196I18.3, RMND1, PIGB, AP002962.1, PIAS3, ZC3HC1, SMUG1, PSMD10P2, RP11-586D5.3, SUMO1, TOX4P1, RO60, MTCYBP19, SCOCP1, STRN3, IARS2P1, EEF1A1P2, SMIM30, C1orf56, ACAT2, MTCO1P6, MSMO1, TAF9, TXNL1,
DENND2C, RP11-113D6.10, QRSL1, CTC-281F24.3, GAB3, PRR34, EIF3EP2, RP11-576C12.1, HBS1L, FAM229B, C1QTNF4, RP11-63K6.1, POLHP1, CIROZ, SAR1A, PRXL2C, RP11-192M23.1, UBE2D3, AC079248.1, IFITM9P, CTD-2320J21.1, PGBDF, ATOSA, NEK1, ZC2HC1A,
KCNJ13, RP11-500M8.7, SFTPB, PMPCB, GOLGA8M, ANKRD10, CSNK1A1, CCDC66, NUP42, RP11-666F17.2, UBE2B, RP11-58C22.1, RPL7P24, SLC25A51P3, FKBP7, FRG2C, GTF2H2B, NOAZFP, RP11-74M13.4, ZNF277, OR1AB1P, BTF3L4, CALR4P, TMEM33, RNASE4,
PACRG, TPRXL, MS4A6A, AC006509.7, NDUFA9, USP29, ANAPC4, GS1-304P7.1, MORF4L1, IQCK, RPL7P33, ARL17B, GIN1, RBIS, SDCBP, ANKRD30BP2, SURF1, HNRNPH1, RP11-589M4.4, GTF2H2C, PRELID3B, SEPTIN7P1, NDUFV2P1, ZNF644, HMGB3P20,
DIRC1, SOCS5P3, Z97634.3, ING3, ZNF568, MRPL32, RP11-454L9.2, PPA2, PTS, EPPIN, AC090018.1, PSMA4, PCDHGA8, CYP20A1, TSPYL1, RSPH10B2, PRELID3A, ACTBP1, PSMA3, MED21, FCRL2, TEFM, POTEH, NEMF, APOC1P1,
CARF, TMEM209, SMG1P4, LYL1, BKGD, CTH, APOBEC3D, NKIRAS1, TECRL, RP11-460N20.4, RP11-365O16.1, AC026954.6, RP11-74B21.1, NRM, AC013262.1, RINL, BROX, CACUL1, IFNGR1, EIF4E, TMEM128, PCCA, NCOA7, RBM48, LGALS14,
ZNF14, BCAS2, SLC25A32, WTAP, RP11-85L21.5, ZCCHC7, WASHC3, CCNT1, DCD, SETMAR, TMEM35B, COQ10B, VPS45, DEMA1, SRPRB, RAP1GDS1, RSPH10B, RP11-234B24.6, RP11-747H12.5, GTF2H2C_2, CASP4, RP11-64K7.1, AVIL, ATP5F1C, GGPS1,
NDUFB3, FMO9P, C6orf62, CYP46A1, RP11-451H23.1, SRFBP1, TMEM184C, ZNF480, RP11-33B1.1, NXNL2, RP11-457M11.6, ANKLE1, CIBAR1, RP11-175I17.6, TRA2A, GNB5, AC010287.1, TFPI, MAIP1, CCDC90B, TSLP, DNAI4, TCEAL8, ARID5B, RP11-640M9.4,
CYP51A1, COPS4, CTTN, AC254788.1, ZFAND6, B2M, RPL29P33, CABP4, POGLUT1, OSTC, ANKRD20A3P, TMEM105, TCEAL1, RNF223, RPL5P26, MAPK1IP1L, PIP4P2, EEF1A1P25, TTC19, CIAO2A, RP11-454P7.1, DELEC1, C3AR1, CRBN, NACAP7,
LY96, CHP1, TLK1, DYNLT3, FAM171B, TGDS, AL135791.1, ASB4, SERPINA10, FCRL5, TRIM5, RP11-1110J8.1, KAT6B, RP11-177B4.1, RP11-1113L8.6, PON2, LCLAT1, ARSG, SLC16A4, SRP9, LSM12, PSAT1P1, SPDYE14, DLD, ZNF442
